Organism: Homo sapiens
Source: miEAA, miRPathDB GO Biological process mature

microRNAs (65):
hsa-miR-6881-5p hsa-miR-491-5p hsa-miR-3618 hsa-miR-22-3p hsa-miR-125b-5p hsa-miR-199b-5p hsa-miR-133a-5p hsa-miR-221-3p hsa-miR-494-3p hsa-miR-29c-3p hsa-miR-138-5p hsa-miR-130a-3p hsa-miR-203a-3p hsa-miR-133b hsa-miR-148a-3p hsa-miR-144-3p hsa-miR-31-5p hsa-miR-126-3p hsa-miR-141-3p hsa-miR-186-5p hsa-miR-663a hsa-miR-34a-5p hsa-miR-18a-5p hsa-miR-145-5p hsa-miR-30c-5p
hsa-miR-1-3p hsa-miR-128-1-5p hsa-miR-342-5p hsa-miR-200b-3p hsa-miR-378a-3p hsa-miR-205-5p hsa-miR-422a hsa-miR-8089 hsa-miR-206 hsa-miR-219a-5p hsa-miR-451a hsa-miR-21-5p hsa-miR-324-3p hsa-miR-34a-3p hsa-miR-429 hsa-miR-5003-5p hsa-miR-140-5p hsa-miR-30b-5p hsa-miR-296-5p hsa-miR-6740-5p hsa-miR-182-5p hsa-miR-199a-5p hsa-miR-224-5p hsa-miR-124-3p hsa-miR-101-3p
hsa-miR-200c-3p hsa-miR-146a-5p hsa-miR-30e-5p hsa-miR-574-3p hsa-miR-19a-3p hsa-miR-29a-3p hsa-miR-152-3p hsa-miR-218-5p hsa-miR-4664-5p hsa-miR-92a-2-5p hsa-miR-200a-3p hsa-miR-155-5p hsa-miR-487b-3p hsa-miR-630 hsa-miR-744-5p

microRNA set: morphogenesis of an epithelium
